regulation of chromosome organization
Arabidopsis thaliana, Gene Ontology annotations

Any process that modulates the frequency, rate or extent of a process involved in the formation, arrangement of constituent parts, or disassembly of a chromosome.

Identifier: GO:0033044
Synonyms: regulation of chromosome organisation
Parent terms: is a regulation of organelle organization
Regulates: regulates chromosome organization
Child terms with annotated genes: regulation of sister chromatid cohesion (3); regulation of telomere maintenance (9); regulation of sister chromatid segregation (23); regulation of chromosome condensation (2); regulation of synaptonemal complex assembly (2); negative regulation of chromosome organization (12); positive regulation of chromosome organization (5)
Aspect: biological process
Evidence codes: IGI genetic interaction

Genes annotated directly (2):
- ATM (Serine/Threonine-kinase ATM-like protein): acts upstream of or within, IGI with TERT PMID:17989233
- ATR (Ataxia telangiectasia-mutated and RAD3-like protein): acts upstream of or within, IGI with ATM PMID:16166376

Further genes annotated to more specific terms (37):
- APC11 (anaphase-promoting complex/cyclosome 11)
- APC2
- APC6 (anaphase promoting complex 6)
- APC7 (tetratricopeptide repeat (TPR)-containing protein)
- APC8 (anaphase-promoting complex subunit 8)
- ASY3 (asynaptic protein)
- AT1G06590 (anaphase-promoting complex subunit)
- AT1G69400 (Transducin/WD40 repeat-like superfamily protein)
- AT1G79950 (RAD3-like DNA-binding helicase protein)
- AT2G20635 (protein kinase and Mad3-BUB1-I domain-containing protein)
- AT3G14190 (uncharacterized protein)
- AT3G56250 (uncharacterized protein)
- AT5G05510 (Mad3/BUB1 homology region 1)
- AT5G26640 (anaphase-promoting complex subunit 11 RING-H2 finger protein)
- AT5G62760 (P-loop containing nucleoside triphosphate hydrolases superfamily protein)
- AT5G63135 (transcription termination factor)
- AtPOT1a (Nucleic acid-binding, OB-fold-like protein)
- AtPOT1b (Nucleic acid-binding, OB-fold-like protein)
- AtSPO22 (Tetratricopeptide repeat (TPR)-like superfamily protein)
- ATZW10 (centromere/kinetochore protein, putative (ZW10))
- BT2 (BTB and TAZ domain protein 2)
- BUB3.1 (Transducin/WD40 repeat-like superfamily protein)
- BUB3.2 (Transducin/WD40 repeat-like superfamily protein)
- BUBR1 (BUB1-related (BUB1: budding uninhibited by benzymidazol 1))
- CDC27a (Tetratricopeptide repeat (TPR)-like superfamily protein)
- EMB2771 (E3 ubiquitin ligase)
- ESP
- HBT (CDC27 family protein)
- MAD1 (mitotic checkpoint family protein)
- MAD2 (DNA-binding HORMA family protein)
- MDO1 (telomere-capping, CST complex subunit)
- MMD1 (RING/FYVE/PHD zinc finger superfamily protein)
- PKDM7D (Transcription factor jumonji (jmj) family protein / zinc finger (C5HC2 type) family protein)
- PPK1 (putative protein kinase 1)
- UBC19 (ubiquitin-conjugating enzyme19)
- UBC20 (ubiquitin-conjugating enzyme 20)
- WHY1 (ssDNA-binding transcriptional regulator)
